# focal nonepidermolytic palmoplantar keratoderma 1

Organism: Mus musculus
Source: Alliance of Genome Resources disease annotations
Evidence codes: IEA electronic annotation

A focal nonepidermolytic palmoplantar keratoderma that has material basis in heterozygous mutation in the KRT16 gene on chromosome 17q21.2.

Associated genes (1):
- Krt16 (keratin 16): implicated via orthology, IEA based on KRT16 (Hsa)

Identifier: DOID:0111709
Synonyms: FNEPPK1; PPKFNE
Parent terms: is a autosomal dominant disease; is a focal nonepidermolytic palmoplantar keratoderma
